Organism: Homo sapiens
Source: ChEA3 tissue library, lung
Content: genes co-expressed with the factor in samples of this tissue

Co-expressed genes (300):
RNF168, PPM1K, RIPOR2, SP100, PRRG3, NEUROD2, ZNF397, TNRC6B, KMT2E, TNFSF13B, S1PR2, LMOD3, ELMO1, RP11-38O23.4, KCNJ2, NR3C1, RHOH, BTN3A2, LRRC69, CACNA1D, RP11-44M6.3, BTBD7P1, PLEKHA3, TPH1, ATAD3C,
USP8, ZNG1C, RUBCN, PLCE1, RPSAP48, GDPGP1, ZNF302, RORA, OXNAD1, ANKRD44, SENP7, ASTE1, CYTIP, ZNF121, ZC3HAV1, HEPACAM, LCMT2, CYP20A1, TRIM13, BTBD9, MED28, ABHD18, NDUFV3, RP11-16E23.4, DNASE1,
HYCC2, MAFF, RFPL4AP7, KAT7, KLHL28, CREBRF, RO60, HMGB1P30, CDC42SE2, CCSER2, SHOX, GMFB, ANKRD12, RP4-569D19.5, NPM1P40, IDH2, WHRN, CARD8, AC008264.4, NFATC2, RPL23AP38, JMJD6, MAST3, TNFAIP8, SCAPER,
FNBP1, ZNF26, EFNA5, FOXO1, PARD6B, TRBV19, WIPF1, ME2, CTC-523E23.10, GON4L, RP11-136I13.2, BMPR1B, NIPA2P5, TNFSF4, RP11-46D6.4, LY9, BACH2, CDC42P5, CELF2, OR4C4P, UTS2, SINHCAFP3, PCMTD1P1, SP110, RPL30P3,
OR8H3, FYN, RPL30P9, OR10Q2P, OR8S21P, OR5AC2, RBMY1A3P, RP1-180M12.1, OR10A5, NCALD, GPM6A, AC006026.1, OR5D18, RP11-332E19.1, POLR3KP1, IRF1, USP9YP35, RP11-528A4.3, INPP5B, NDUFB2P1, RPL37P21, RPS28P1, KRTAP19-11P, BRK1P2, PTGER4,
RP11-504E21.1, RP13-577H12.3, H1-8, RP11-511B23.4, RP11-346K17.3, CIAO2AP1, RANP7, MTCO1P43, PAQR8, OR4A44P, CRYGGP, RP5-1108M17.5, CTD-2183H9.7, KRTAP10-11, DPRXP7, RP11-321E2.7, RP11-684B20.1, MTATP6P14, USP4, KRTAP19-8, ZNF736P8Y, RP11-323C15.1, SSX9P, MEI1, ENO1P3,
NACAP5, RP11-58H15.3, AC132479.4, MORC3, OR5AN1, RP11-421N10.1, AC083760.1, CTC-436K13.4, DPPA5P2, RP11-285A15.1, PCDHGA10, CASP1P1, USP9YP14, UBE2D3P1, TBC1D3P4, MTND2P7, OR5J2, TAAR4P, RP5-1033K19.2, RP3-508D13.1, RP11-218E15.1, PPP1R12A, OR5D3, IL16, PAN3,
RP11-707M1.7, ELF1, SFPQP1, RP11-485B17.10, DEFB121, TUBB8P5, RP3-425C14.7, AC009237.5, TOMM22P5, PDE3B, OR6Y1, CNOT6L, CARINH, ITM2A, RP1-92C4.1, RP3-378P9.2, FAM90A16, RP11-144M17.1, MIER1, RAF1P1, RP11-15D14.1, RP11-74D3.2, RP4-800G7.3, OR51F1, ZBTB20,
TGIF2LY, CTC-451A6.5, MTND4P3, KCNJ15, RP11-592H6.3, AC002366.3, ITPRIPL1, TCEA1P1, OR2H4P, RP11-294C11.10, IKZF1, RP11-119H12.1, AC062016.1, MDM4, RC3H1, RP11-467J12.3, IFNA21, RP11-281O15.2, PRR32, UBE2WP1, PRDM1, CCNG2P1, OR4A21P, PRXL2C, PRAMEF11,
PLAC8, CNNM2, RP4-700A9.1, CCNJP1, RP11-126D17.1, RCSD1, RP11-386B1.1, ACAP1, AC019129.1, CDY3P, P2RY8, RP1-303A1.1, RBMY2TP, CEACAMP4, RP11-113D19.9, GOT1L1, RPS17P15, ZBTB25, LYPLA2P3, CTD-2015B23.2, ZEB2, KRTAP10-10, RPL3P11, AC011515.2, RGPD3,
CTC-394G3.2, HNRNPA3P13, EPS15L1, AC012314.19, FLI1, RP11-209D20.2, PGAM1P1, AC069213.4, RP11-578F21.2, PSG2, C1orf56, RP11-747I9.1, TTC28, RP11-41L14.1, CDRT15P10, IMMP1LP1, COPS8P3, AC093166.2, RP11-217O12.1, RGPD4, ARHGAP15, RPS7P6, RP11-14K2.1, LRMDA, RP11-561N12.8,
TMEM167AP1, GIMAP7, OR7E145P, RAC1P2, CTC-320C6.1, INPP5D, FBXL20, ARHGDIB, PHC3, SERPINA13P, WIPF2, OR8B12, ARHGAP25, OR1F12P, TRGJP1, PIK3IP1, SCYL3, FAM90A23, SIGLEC20P, SLC30A4, RAB12, TRIM53CP, MPZL3, DNMT3A, KRTAP4-3

Transcription factor: FOXP1 (forkhead box P1)
